Organism: Danio rerio
Source: FishEnrichr library GO Biological Process 2018
Set type: genes annotated to a Gene Ontology biological process

Genes (51):
- rxfp2b (relaxin family peptide receptor 2b)
- gnal (G protein subunit alpha L)
- ptger4c (prostaglandin E receptor 4 (subtype EP4) c)
- adra1ab (adrenoceptor alpha 1Ab)
- si:dkey-148a17
- drd2l (dopamine receptor D2 like)
- insl3 (insulin like 3)
- adcy1a (adenylate cyclase 1a)
- adcyap1b (adenylate cyclase activating polypeptide 1b)
- adcy1b (adenylate cyclase 1b)
- ptger4b (prostaglandin E receptor 4 (subtype EP4) b)
- LOC100330650 (alpha-2B adrenergic receptor)
- ptger3 (prostaglandin E receptor 3 (subtype EP3))
- adra1bb (adrenoceptor alpha 1Bb)
- ltb4r2b (leukotriene B4 receptor 2b)
- si:ch211-207c7
- adcyap1a (adenylate cyclase activating polypeptide 1a)
- galr2a (galanin receptor 2a)
- adra2db (adrenergic, alpha-2D-, receptor b)
- gna12a (G protein subunit alpha 12a)
- ptgir (prostaglandin I2 receptor)
- gpr26 (G protein-coupled receptor 26)
- gna11a (G protein subunit alpha 11a)
- galr1b (galanin receptor 1b)
- adcy5 (adenylate cyclase 5)
- gna11b (G protein subunit alpha 11b)
- si:dkey-206f10
- adra1ba (adrenoceptor alpha 1Ba)
- tbxa2r (thromboxane A2 receptor)
- cysltr2b (cysteinyl leukotriene receptor 2b)
- drd4-rs (dopamine receptor D4 related sequence)
- drd2b (dopamine receptor D2b)
- gnai1 (G protein subunit alpha i1)
- ltb4r (leukotriene B4 receptor)
- ptger4a (prostaglandin E receptor 4 (subtype EP4) a)
- taar19t (trace amine associated receptor 19t)
- gnai3 (G protein subunit alpha i3)
- adcy8 (adenylate cyclase 8 (brain))
- vipb (vasoactive intestinal peptide b)
- galr2b (galanin receptor 2b)
- adra2da (adrenergic, alpha-2D-, receptor a)
- gnaq (G protein subunit alpha q)
- adra1aa (adrenoceptor alpha 1Aa)
- vip (vasoactive intestinal peptide)
- gnas (GNAS complex locus)
- drd2a (dopamine receptor D2a)
- ltb4r2a (leukotriene B4 receptor 2a)
- galr1a (galanin receptor 1a)
- hrh3 (histamine receptor H3)
- cysltr2a (cysteinyl leukotriene receptor 2a)
- LOC100331077 (histamine H3 receptor)

Set: adenylate cyclase-modulating G-protein coupled receptor signaling pathway (GO:0007188)
